Compound: Kinome_227
Species: Homo sapiens
Database: DSigDB
Evidence: kinase inhibitor profiling, Roche panel

Targets (2):
- CDC7 (cell division cycle 7): Ki 0.794328 nM
- CDK8 (cyclin dependent kinase 8): Ki 3.16228 nM
